ribonucleoprotein complex biogenesis
Aspergillus nidulans FGSC A4, Gene Ontology annotations

A cellular process that results in the biosynthesis of constituent macromolecules, assembly, and arrangement of constituent parts of a complex containing RNA and proteins. Includes the biosynthesis of the constituent RNA and protein molecules, and those macromolecular modifications that are involved in synthesis or assembly of the ribonucleoprotein complex.

Identifier: GO:0022613
Synonyms: ribonucleoprotein complex biogenesis and assembly; RNA-protein complex biogenesis
Parent terms: is a cellular component biogenesis
Child terms with annotated genes: protein-RNA complex assembly (87); ribosome biogenesis (221); ribosomal large subunit biogenesis (63); ribosomal small subunit biogenesis (83)
Aspect: biological process
Evidence codes: IEA electronic annotation

Genes annotated directly (1):
- ANIA_00728 (RNA-binding snoRNP assembly protein NAF1): involved in, IEA

Further genes annotated to more specific terms (274):
ANIA_04087, hcr1, ANIA_00328, ANIA_00889, noc4, ANIA_00350, dbp3, ANIA_09481, ANIA_02263, ANIA_10200, ANIA_00133, ANIA_00946, ANIA_00632, ANIA_07566, ANIA_02992, ANIA_00237, prt1, spb4, ANIA_06681, ANIA_01401, ANIA_10052, ANIA_03812, ANIA_01495, ANIA_10406, ANIA_06143,
utp25, ANIA_04412, ANIA_01188, pno1, ANIA_00843, ANIA_08860, ANIA_11250, rps19, rex4, rvb1, prp8, ANIA_07205, ANIA_11224, ANIA_11162, ANIA_05960, ura7, ANIA_00745, mak5, ANIA_06088, ANIA_07290, ANIA_06679, ANIA_01711, ANIA_04226, ANIA_03657, ANIA_04771,
ANIA_10712, ANIA_06171, ANIA_04648, nop58, ANIA_06310, ANIA_00844, ANIA_06266, ANIA_08183, ANIA_06082, dbp7, ANIA_02759, ANIA_00984, ANIA_10058, int6, ANIA_04431, erb1, rps21, AN4259, ANIA_04617, ANIA_01983, ANIA_02292, ANIA_00695, ANIA_05010, ANIA_02262, ANIA_02105,
cwc2, ANIA_01474, ytm1, ANIA_01081, ANIA_04631, ANIA_06612, ANIA_08293, ANIA_10348, ANIA_05482, has1, lcp5, ANIA_04748, AN1270, ANIA_10175, utp10, ANIA_09090, ANIA_04708, ANIA_00124, ANIA_10232, ANIA_04470, cbf5, ANIA_01635, ANIA_03038, ANIA_05001, ANIA_04298,
ANIA_02420, ANIA_00806, ANIA_03760, spb1, mrd1, ANIA_01228, ANIA_08073, pin4, ANIA_04232, nop7, ANIA_02437, ANIA_06629, ANIA_05865, ANIA_10719, ANIA_01992, ANIA_08724, ANIA_04777, ANIA_06495, ANIA_04551, AN5954, ANIA_06265, ANIA_02258, ANIA_04471, AN1951, clf1,
nop12, ANIA_08253, ANIA_00189, ANIA_08849, ANIA_10182, ANIA_02210, ANIA_06085, rex3, rai1, sik1, ANIA_04458, tif6, ANIA_06912, ANIA_00767, ANIA_02007, rrp3, ANIA_06067, ANIA_05443, LSM4, ANIA_00310, ANIA_06334, ANIA_07143, ANIA_05875, ANIA_07447, ANIA_04460,
ANIA_05789, ANIA_01448, ANIA_01957, ANIA_03938, ANIA_10943, ANIA_04581, rrg9, ANIA_04616, ANIA_02147, ANIA_01366, ANIA_08491, ANIA_02734, ipi1, ANIA_07503, rvb2, ANIA_07458, ANIA_02079, efg1, ANIA_05702, ANIA_00625, ANIA_00074, ANIA_02252, ANIA_08001, ANIA_10798, ANIA_03313,
ANIA_10865, ANIA_01666, ANIA_04862, ANIA_06111, dbp4, ANIA_05520, ANIA_08247, ANIA_01238, ANIA_01164, rrp36, nip1, ANIA_07107, ANIA_05711, ANIA_06244, ANIA_10721, ANIA_01319, ANIA_08254, ANIA_03056, S10a, dbp10, ANIA_00282, tif35, drs1, ANIA_03652, ANIA_10194,
rpl37, mrh4, ANIA_06913, ANIA_03413, ANIA_03739, ANIA_07185, ANIA_02077, ANIA_01260, ANIA_06632, ANIA_09468, ANIA_04065, rpL3, ANIA_01802, ANIA_07350, ANIA_01215, ANIA_03455, ANIA_00796, esf2, ANIA_10590, dbp8, grc3, ANIA_10139, ANIA_00659, ANIA_04916, ANIA_05530,
ANIA_01434, ANIA_06902, ANIA_06735, ANIA_01013, ANIA_04073, ANIA_01875, ANIA_00757, dbp9, ANIA_05871, tif32, ANIA_10940, ANIA_05164, syf1, ANIA_02693, ANIA_04456, AN3055, nap1, ANIA_06363, ANIA_04721, ANIA_00475, ANIA_00305, nsa2, ANIA_10055, ANIA_01175, AN7540,
ANIA_01776, rok1, rps0, ANIA_03156, ANIA_00647, loc1, ANIA_02980, ANIA_00247, ANIA_08834, ANIA_04560, ANIA_04803, ANIA_06651, bfr2, isy1, ANIA_00637, ANIA_06585, ANIA_06822, ANIA_09398, ANIA_01507, ANIA_10936, tif34, nop9, nop16, dbp2
